Organism: Rattus norvegicus
Source: miEAA, GO Annotations indirect mature

microRNAs (1):
rno-miR-200a-3p

microRNA set: nephron tubule formation (GO:0072079)
